Gene set: Annexin repeat, conserved site
Species: Homo sapiens
Database: Harmonizome dataset InterPro Predicted Protein Domain Annotations
Link: https://www.ebi.ac.uk/interpro/entry/IPR018252
Set type: protein domain
Association: protein-protein domain associations by sequence similarity to domain signatures
Measurement: association by computational motif search

Genes (13):
- ANXA13 (annexin A13)
- ANXA5 (annexin A5)
- ANXA8L1 (annexin A8 like 1)
- ANXA10 (annexin A10)
- ANXA1 (annexin A1)
- ANXA8 (annexin A8)
- ANXA4 (annexin A4)
- ANXA2 (annexin A2)
- ANXA3 (annexin A3)
- ANXA11 (annexin A11)
- ANXA6 (annexin A6)
- ANXA7 (annexin A7)
- ANXA9 (annexin A9)
